Organism: Drosophila melanogaster
Source: Alliance of Genome Resources curated wild-type expression

Genes expressed here (1):
- acj6 (abnormal chemosensory jump 6): (adult stage, in situ reporter) PMID:20808769

Structure: adult antennal lobe projection neuron DC3 primary adPN
Adult uniglomerular antennal lobe projection neuron that is born from the ninth division of neuroblast ALad1 during embryogenesis (Yu et al., 2010). It receives input mostly in glomerulus DC3 (Grabe et al., 2015).
Identifier: FBbt:00007443
Synonyms: DL6 adPN
Parent terms: is a persistent antennal lobe projection neuron; is a antennal lobe projection neuron to mushroom body; is a adult antennal lobe projection neuron to lateral horn; is a adult uniglomerular antennal lobe projection neuron adPN
